# SPIROXATRINE

Organism: Homo sapiens
Source: DGIdb

Targets (10):
- ADRA1A (adrenoceptor alpha 1A): inhibitor; GuideToPharmacology
- ADRA1B (adrenoceptor alpha 1B): inhibitor; GuideToPharmacology
- ADRA1D (adrenoceptor alpha 1D): inhibitor; GuideToPharmacology
- ADRA2A (adrenoceptor alpha 2A): inhibitor; GuideToPharmacology
- ADRA2B (adrenoceptor alpha 2B): inhibitor; GuideToPharmacology
- ADRA2C (adrenoceptor alpha 2C): inhibitor; GuideToPharmacology
- ARSA (arylsulfatase A): DTC
- HTR1A (5-hydroxytryptamine receptor 1A): agonist; GuideToPharmacology
- HTR2B (5-hydroxytryptamine receptor 2B): inhibitor; GuideToPharmacology
- KCNH2 (potassium voltage-gated channel subfamily H member 2): DTC
